SRPK2 (Homo sapiens): relations recorded in MSigDB transcription factor motif sets

SRPK2 has its expression controlled by AR; ATP12A; BACH1; CDX2; CRX; CUX1; DBP; DDIT3; ESRRA; FOXA1; FOXF2; FOXO4; GATA1; GCM1; GFI1; GTF2A1; GTF2A2; JUN; KAT2B; LHX3; MECOM; MEIS1; MYOD1; NFE2L1; NKX2-1.
SRPK2 has its expression controlled by NR3C1; ONECUT1; PAX6; PAX8; POU2F1; VSX1; ZEB1.